Organism: Homo sapiens
Source: DSigDB
Evidence: text mining of abstracts

Genes named with it (1):
- CFDP1 (chromatin remodeling protein CFDP1): PMID 24228863, 23392409, 24878373, 22560748, 19682482, 21351754

Compound: Ciguatoxin 1
